microRNA set: positive regulation of protein glycosylation
Species: Homo sapiens
Database: miEAA, miRPathDB GO Biological process mature

microRNAs (1):
- hsa-miR-146b-5p
